Organism: Homo sapiens
Source: Harmonizome dataset HMDB Metabolites of Enzymes
Set type: metabolite
Association: protein-metabolite associations by manual literature curation
Measurement: association by literature curation

Genes (17):
ABCB1 ABCG2 ABL1 ABL2 CYP1A1 CYP1A2 CYP1B1 CYP3A4 CYP3A5 EPHA2 FMO3 FYN KIT LCK PDGFRB SRC YES1

Gene list: Dasatinib
Link: http://www.hmdb.ca/metabolites/HMDB15384
